# Yu-Kury neurodevelopmental syndrome

Organism: Xenopus laevis
Source: Alliance of Genome Resources disease annotations
Evidence codes: IEA electronic annotation

An autosomal dominant intellectual developmental disorder characterized by developmental delay, speech delay, motor delay, and intellectual disability that has material basis in heterozygous mutation in the PSMC5 gene on chromosome 12q23.

Associated genes (2):
- psmc5.L (proteasome 26S subunit, ATPase 5 L homeolog): implicated via orthology, IEA based on PSMC5 (Hsa)
- psmc5.S (proteasome 26S subunit, ATPase 5 S homeolog): implicated via orthology, IEA based on PSMC5 (Hsa)

Identifier: DOID:0070695
Parent terms: is a autosomal dominant intellectual developmental disorder
